resistance to chemicals: increased (1,10-phenanthroline)
Candida albicans SC5314, Candida Genome Database phenotype annotations

Parent terms: is a resistance to chemicals: increased

Genes whose perturbation gives this phenotype (1):
- CAP1 (DNA-binding transcription factor): activation, aneuploid, classical genetics PMID:9922230; null, homozygous diploid, classical genetics PMID:9922230
